Organism: Bos taurus
Source: Gene Ontology annotations
Aspect: molecular function
Evidence codes: IEA electronic annotation

Genes annotated directly (1):
- TPO: enables, IEA

GO term: iodide peroxidase activity
Catalysis of the reactions: (1) 2 iodide + H2O2 + 2 H+ = diiodine + 2 H2O; (2) [thyroglobulin]-L-tyrosine + iodide + H2O2 + H+ = [thyroglobulin]-3-iodo-L-tyrosine + 2 H2O; (3) [thyroglobulin]-3-iodo-L-tyrosine + iodide + H2O2 + H+ = [thyroglobulin]-3,5-diiodo-L-tyrosine + 2 H2O; (4) 2 [thyroglobulin]-3,5-diiodo-L-tyrosine + H2O2 = [thyroglobulin]-L-thyroxine + [thyroglobulin]-dehydroalanine + 2 H2O; (5) [thyroglobulin]-3-iodo-L-tyrosine + [thyroglobulin]-3,5-diiodo-L-tyrosine + H2O2 = [thyroglobulin]-3,3',5-triiodo-L-thyronine + [thyroglobulin]-dehydroalanine + 2 H2O.
Identifier: GO:0004447
Parent terms: is a haloperoxidase activity
